# 511 min post first-cleavage Ce

Organism: Caenorhabditis elegans
Source: WormBase development annotations

The time period encompassing the 511st minute post first cleavage at 20 Centigrade with respect to Sulston's lineage tree.

Genes expressed at this stage: WBPaper00040986 (56):
- nfyb-1 (Nuclear transcription factor Y subunit nfyb-1)
- elt-1 (GATA-type domain-containing protein;Transcription factor elt-1)
- C25D7.10 (TPT domain-containing protein)
- madf-10 (MADF domain-containing protein)
- ttx-3 (LIM/homeobox protein ttx-3)
- nhr-69 (Nuclear hormone receptor family member nhr-69)
- zip-8 (bZIP transcription factor 8)
- F21D5.9 (C2H2-type domain-containing protein)
- fkh-4 (Forkhead box protein fkh-4)
- rbm-26 (C3H1-type domain-containing protein;RRM domain-containing protein)
- rad-54.L2 (Helicase ARIP4;Helicase ATP-binding domain-containing protein)
- attf-4 (AT hook-containing protein attf-4)
- myrf-2 (Myelin regulatory factor homolog 2, N-terminal)
- nhr-25 (Nuclear hormone receptor family member nhr-25)
- ceh-6 (Homeobox protein ceh-6)
- tps-2 (Alpha,alpha-trehalose-phosphate synthase;Trehalose-6-phosphate phosphatase C-terminal domain-containing protein)
- nhr-49 (NR LBD domain-containing protein;Nuclear hormone receptor family member nhr-49)
- mab-5 (Homeobox protein mab-5)
- saeg-2 (Suppressor of activated egl-4 protein 2)
- die-1 (C2H2-type domain-containing protein)
- sup-37 (C2H2-type domain-containing protein)
- R144.3 (C2H2-type domain-containing protein)
- alr-1 (Homeobox ARX homolog alr-1)
- ama-1 (DNA-directed RNA polymerase II subunit RPB1)
- eor-1 (C2H2-type domain-containing protein;Zinc finger protein)
- cnd-1 (Neurogenic differentiation factor 1)
- pgp-3 (Multidrug resistance protein pgp-3)
- egl-5 (Homeobox protein egl-5)
- unc-130 (Forkhead box protein unc-130)
- lin-39 (Homeobox protein lin-39)
- cdc-5L (Cell division cycle 5-like protein)
- nhr-171 (Nuclear receptor domain-containing protein)
- pha-4 (Defective pharyngeal development protein 4)
- tbx-8 (T-box transcription factor tbx-8)
- elt-6 (Transcription factor elt-6)
- glp-1 (glp-1/Notch intracellular domain)
- sdz-28 (BTB domain-containing protein)
- nhr-23 (Nuclear hormone receptor family member nhr-23)
- ges-1 (Gut esterase 1)
- gadr-1 (pseudo)
- lsy-27 (Zinc finger protein lsy-27)
- nhr-68 (NR LBD domain-containing protein;Nuclear hormone receptor family member nhr-68)
- ceh-21 (Homeobox protein ceh-21)
- dhhc-10 (Palmitoyltransferase)
- pal-1 (Homeobox protein pal-1)
- swsn-7 (ARID domain-containing protein;SWI/SNF chromatin remodeling complex subunit swsn-7)
- lin-26 (Transcription factor lin-26)
- moe-3 (CCCH-type zinc finger protein moe-3)
- dsl-1 (Delta-like protein dsl-1)
- mnm-2 (Zinc finger protein mnm-2)
- ceh-41 (Homeobox domain-containing protein)
- ceh-16 (Homeobox protein engrailed-like ceh-16)
- egl-27 (Egg-laying defective protein 27;GATA-type domain-containing protein)
- cep-1 (Transcription factor cep-1)
- ceh-43 (Homeobox domain-containing protein;Homeobox protein ceh-43)
- C50F7.5 (Basic proline-rich protein)

Identifier: WBls:0000622
Parent terms: is a occurrent; is a C. elegans life stage occurring during 2-fold embryo; part of 2-fold embryo Ce
